Organism: Homo sapiens
Source: Alliance of Genome Resources disease annotations
Evidence codes: IAGP association of genotype and phenotype

Associated genes (1):
- ADGRG1 (adhesion G protein-coupled receptor G1): implicated, IAGP

Disease: complex cortical dysplasia with other brain malformations 14B
A complex cortical dysplasia with other brain malformations that is characterized by strikingly restricted polymicrogyria limited to the cortex surrounding the Sylvian fissure and that has material basis in homozygous deletion of one 15-bp tandem repeat in a regulatory region of exon 1m of the ADGRG1 gene on chromosome 16q21.
Identifier: DOID:0080924
Synonyms: bilateral perisylvian polymicrogyria; bilateral perisylvian polymicrogyria with autosomal recessive inheritance; BPP; BPPR; BPPX; CBPS
Parent terms: is a autosomal recessive disease; is a polymicrogyria; is a complex cortical dysplasia with other brain malformations; is a intellectual disability; is a syndrome; is a Multiple Abnormalities
